NCIH508
Homo sapiens, Harmonizome dataset CCLE Cell Line Gene Expression Profiles

disease: colorectal adenocarcinoma (Cell Line Ontology, CLO_0008091)

Set type: cell line
Association: gene-cell line associations by differential expression of gene across cell lines
Measurement: gene expression by microarray

High expression (544):
MUC12, PIGZ, AIFM3, CLCN2, ENGASE, TSEN2, CDHR5, LY6G6E, HECTD1, GPA33, N4BP2L2, ARHGAP5, UTP14C, FER1L6-AS1, KLHL31, ANO9, RHO, AMN, TRIM66, PPP1R14D, RNF186, LRRC19, NXPE1, CASP5, NHERF4,
GUCY2C, DQX1, LCN15, CDHR1, ATP10B, ZDHHC11, TBX6, SLC44A4, POFUT1, SPATA6L, SLC46A3, SCFD1, DAPK2, SPIRE2, DHRS12, EVPL, BICDL2, VWA8, LGALS4, MYO15B, LY6G6D, RETNLB, SLC26A3, THRA, GUCY1B2,
AP4S1, NUBPL, OR2F1, WDR5B, EPB41L4B, LRATD1, HPYR1, AKAP1, MTRF1, FABP1, NEK3, PLEKHM1, CNNM4, LOC51145, PLCD3, ARHGEF10L, TAAR2, SLC39A5, CEACAM7, SYNDIG1L, PGBD4, NBR2, DAGLA, OSBPL7, TST,
EDDM3B, NUDT16L2P, LOC285692, COG3, NAXD, LMTK1, PHYKPL, STPG2, NAT9, TRABD2A, TEPSIN, ARHGAP5-AS1, EIF2S2, CYP2W1, GSPT2, DELE1, MUC3A, ALDH1B1, KCNQ1, PPP1R1B, ZDHHC6, MOGAT3, SFT2D3, MISP, PHGR1,
RNF43, SLC12A9, ARHGAP27, DGKQ, CDX2, IHH, PPARG, NEU4, SPAM1, CEL, FCSK, C1QTNF12, ARHGAP26, PKDCC, CD300LD-AS1, DHRS11, DDI1, SI, PRAP1, C17orf78, CDC16, LLGL2, ALG5, SESN1, GPR15LG,
NAT8B, LOC100506860, MCF2L-AS1, SLC9A3-OT1, RNF13, LOC100507530, VPS8, COG1, DLL4, MTIF3, MYH14, CDH17, NANOS3, TMEM44, SLC5A1, PROSER1, FBXL8, PLAGL2, SLC23A3, IFT88, PEX16, SLC67A1, CRYL1, RECQL5, INS,
CRHR1, DTD2, REXO1, TREH, NXPE4, MPHOSPH8, CCDC191, LOC100506571, IQCF1, HOTTIP, USF3, ERICH4, MIPEP, NR1I2, RAB25, CELA2A, ZMYM2, CLYBL, FGF6, KLC4, MTMR11, HOXB1, FUT3, TPTE2P6, ZMYM5,
SEC16B, HEPH, AOAH, IFT74, ANKRD40CL, NEUROG3, ACAD10, MYO5B, TTC17, PRR15L, ACE, TMEM168, PER3P1, ITGAD, SPATA13, SIAE, TOM1L1, SEMA4G, CATSPERD, RETSAT, CHIT1, ABCC3, FCGR3B, LINC03040, CCER1,
MEP1A, DUS1L, LPA, ZNF865, HSD11B2, RNF6, SLC46A1, LOC643085, PFKFB1, HNF4A, STRN3, NAT2, OR6W1P, USHBP1, ASCL2, LOC644794, DUSP18, TNR, NODAL, CDX1, EIF2A, PLA2G4F, DGAT1, CYP2J2, ACADS,
TSC22D1-AS1, ILDR1, TRAV40, SEMG1, COG6, LOC100270804, NPFF, CYP3A4, MYO7B, TMEM63B, CRB2, MRM1, EPS8L3, TRIM52, GHDC, ATP2C2, TRHR, LOC283887, BTNL3, ABHD16A, BCL2L14, TRIM42, GSG1L, ADPRHL1, GSTK1,
ANKH, TASP1, GOLGB1, LINC00543, SHROOM4, TRAJ28, EFNB2, KRTAP8-1, ADCK5, LOC100499194, BATF2, UGGT2, CHMP4B, ETHE1, MAGEB3, PRR15, RAB20, C10orf55, MAVS, MTNR1B, PLS1, RWDD2B, FHIP1B, CLN5, HR,
PMFBP1, MUC13, SNHG20, MBD3L1, SMG7, TRIM10, EIF2B5, KIF16B, NAT8, POLL, TFF3, KRT3, RAPGEFL1, AARSD1, SERPINB12, KCNA7, USPL1, NOX1, GPD1, BCKDHB, MYO1A, LMBRD1, ABCC10, ATOH1, G2E3,
CLCA1, LOC100130872, RBMXL2, ABCC6, EPHX2, SLC2A8, DNAJC3-DT, DENND4C, SLC44A3, TULP1, OR5E1P, CFAP44, TFAP4, PERM1, TM9SF2, TDRD6, PILRB, FAM3D, LGI4, ADAP1, ALDH18A1, SH3BGRL2, HNF1A, FAM120A, SLC9A3,
WBP4, SRD5A2, CFTR, GRIN2B, MCCC1, PCDHB1, ARHGAP32, TAC3, PCTP, KRT72, GPR156, ZBED3, CHP2, RUBCNL, PABPC1L, INHBC, ARHGEF5, CEACAM5, PNLIPRP2, TPRN, GPR160, CCL7, MYO1D, CABP5, PCCA,
CLEC4C, PTPRO, NPBWR1, POLR1HASP, LOC440981, OPRD1, RGL3, CDR1, LOC100507461, LOC100506286, LOC200772, SH3YL1, MUC2, PRDX5, SLC35B3, KRTAP3-3, AXDND1, CAPN8, LINC02873, TSPAN8, CLDN3, XPO4, RBP3, TINAG, OXLD1,
ASL, TDP2, REN, LOC730102, MYBPC3, ZBTB7C-AS2, FBP2, PRSS58, UBAC2, LEFTY1, CYP2S1, PATE2, CRYGD, PTK6, SLC52A3, DPEP1, MYOM3, CALML4, SLC34A3, ZFTA, UGT2B17, HDHD5-AS1, MRPL57, FAM110D, SPINK1,
CBLN4, ADRA2B, LSG1, LOC100506207, MLLT6, MUC20, CRYGS, H2BC1, CAMK2A, INPP5J, RSRP1, LOC729506, NPM2, LOC100505782, ACOX1, EFNA2, MYO1H, CYP2A13, LINC00174, SLC6A7, BBS1, ZNF830, AVPR1A, CLC, ESRRA,
MLXIPL, CST9L, VIPR1, SLX4IP, NHEG1, SELENBP1, LY75, LINC00299, TRIM13, COA3, GPR37L1, SPRN, DRC9, KNG1, LOC93432, PNPLA7, ST6GALNAC1, POLR1D, ZDHHC9, SLC3A1, IGHV3-23, HOXB5, CLUHP3, COMMD6, CANT1,
LRRC31, TRAV8-1, SAMD5, TLDC2, RFPL3, ABHD12B, SLC5A5, FERMT1, CRYBG1, SCAP, NOXRED1, NDFIP2, PAQR8, AA06, DNAAF8, WDR24, PBLD, SACK1E, ZFYVE27, KIF13B, LRRC75A, CCDC197, AHCY, TLCD2, DENND11,
SATB2, LOC100506302, ENTPD6, B3GNT8, BBC3, SGSH, TPT1-AS1, FASLG, SLC9A2, CXCL13, LRRC66, CCDC196, D2HGDH, FUT2, PCK2, OVOL1, GOLIM4, ZNF33B, LOC91450, FANCD2OS, CAMKK1, LMAN1L, CALCOCO2, RNF151, SPATA42,
DEFA6, CLDN7, GSTA3, LHFPL3, SLC13A2, NBR1, GPC2, DCD, CAMKMT, DEFB121, FTH1, BTNL8, MUC17, FXYD3, ZNF575, STUM, OR10J1, HHLA2, C10orf95, RHBG, TRAV23DV6, RUNDC1, RIPK3, HOXB9, APLF,
CLEC14A, SAXO4, GHRLOS, ADGRG7, ABR, GALNT8, DNAJC19, GGTLC1, ZBTB7B, TYW1, FBXO31, OR51E1, SLC23A1, SLC7A1, SLC51B, LGALS3, PRXL2B, PTPRD, ACSL5

Low expression (289):
ITCH ZNF479 CDON APC DENR IFT25 DEGS1 DYNLRB1 SLC27A6 RAF1 EXOSC9 RIMS1 HPRT1 RGS22 SKIDA1 TCP11L1 ASAP1 NDUFS5 DRAP1 ZDHHC14 LINC00410 TUBB IFI44L VBP1 TMX1
HTATSF1 ZCCHC17 DNMT1 LSM14A TUBA1C RFC1 SNW1 CMTM1 ARL6IP4 ZNF281 UBE2T FKBP3 TMX4 ING2 CETN3 KIF23 HSP90AA1 LIN52 PARP2 MAD2L2 TUBA1B HNRNPD TYMS DHX15 FCHSD2
CDO1 CAND1 COXFA4 PSMC3 RAD54B LOC100507353 DUSP9 CENPI JKAMP MAGEB6 CHRM2 CEP135 HNRNPC MCM4 CCNA2 HPF1 EIF4E SKA2 HIRIP3 DLGAP5 AMBN RNASEH2A KIF14 LOC100130100 SIPA1
CENPU PSMD8 EXOC5 SSX1 NEK7 TRPC4AP TIMELESS PRAMEF12 KNTC1 GADD45GIP1 TSNAX PSMB2 KL STX2 JADE1 SMNDC1 CTNNAL1 KRTAP4-7 DTL RRM1 GABPB1 HAT1 HNRNPM CENPN ACOT6
PHAX STXBP1 ZDHHC22 PRPS1 EVC2 UTP11 ISL1 FH TACC1 DDX59 CCSAP GLI1 ERH MNAT1 WDHD1 CIITA RBX1 CEMP1 CENPF SNAP47 L3HYPDH MSH6 PPP2CA RRP15 KIF2C
SRP19 IL17B MRPL55 CTDSPL2 MT4 RRP36 NUSAP1 MAP7D1 WFDC11 PIGU FEN1 EID2B BTF3L4 PPIL4 HDIP1 FDPS FAM20B RBM34 HLTF NUCKS1 FYN SRSF9 SLBP CDCA4 GNB5
GPN3 KIF4A SKP2 CHAF1B ATP6V1G3 PPP1R2C EXO1 ANP32E USP13 ORC1 NRDC IKBIP SMIM13 SEC24A TEKT2 MORF4L1 SHCBP1 NEK2 CTPS1 BTF3P11 TIMM22 ATAD2 PGK1 NDUFS8 SLF1
PAF1 LOC100505564 ZNF628 HYAL4 FBXO5 SSBP2 KDM4D NFIC NUP62 NUDC CEP55 NSL1 CKLF PROK1 NUP93 ELOC NXNL2 PSMD10 PPP4R1 PTTG1 NCAPG AFG2A PHTF2 NCOA6 PCMT1
DNTTIP2 TMEM263 DNLZ TAS2R14 RBBP5 SP4 NUF2 SRP9 NAP1L1 FAM161B ZP1 ATP1A3 TACC3 CBX6 C4orf46 ROS1 VMA21 TNS2 ADCY9 ACADL NTAQ1 PRC1 KIF20A HSDL1 ARHGEF17
MAD2L1 TTC7B MYBL2 MTCL1 PBX3 HNRNPA0 TIPIN TUBB3 SENP1 ARHGAP11A KIF11 CEP78 RACGAP1 XAB2 CNOT9 CDC7 RGS8 PSMA3 SRP72 DDX4 KNSTRN RABIF DDX24 RELL1 ANLN
ST18 CDCA8 LOC100506844 RNF175 TMPO KPNA6 DKK2 ARPP19 RGS2 PSMD7 BUB1 SPRTN ASPM TAF1A SEC22C SNIP1 SLC71A1 COPS4 TXNIP CDK1 CHAF1A UBR7 HSPA4 MCM5 CDKN3
PRPF31 B4GALNT4 H2AZ1 TMEM131L MMGT1 VRK1 DR1 ARFGAP3 KANK2 SLC41A1 INPP4A COPE NEIL3 CKAP5
